# mesenchymal cell differentiation (GO:0048762)

Organism: Danio rerio
Source: FishEnrichr library GO Biological Process 2018
Set type: genes annotated to a Gene Ontology biological process

Genes (20):
alcama, capzb, edn1, erbb2, hmgcs1, lef1, loxl2a, loxl2b, med14, pknox1, pnn, prdm1a, prrx1a, ptpn21, sema3d, slc39a6, smarca4a, smo, snai1a, stat3
